Organism: Arabidopsis thaliana
Source: Gene Ontology annotations
Aspect: biological process
Evidence codes: IBA biological aspect of ancestor; IEA electronic annotation

Genes annotated directly (2):
- AT2G46320 (Mitochondrial substrate carrier family protein): involved in, IEA
- MTM1: involved in, IEA

Genes annotated directly: involved in, IBA (7):
- PUMP1 (plant uncoupling mitochondrial protein 1)
- UCP2 (uncoupling protein 2)
- VDAC1 (voltage dependent anion channel 1)
- VDAC2 (voltage dependent anion channel 2)
- VDAC3 (voltage dependent anion channel 3)
- VDAC4 (voltage dependent anion channel 4)
- VDAC5 (voltage dependent anion channel 5)

Further genes annotated to more specific terms (35):
AR192 AT1G50400 AT1G68730 AT2G35795 AT2G36540 AT3G07910 AT3G09700 AT3G29760 AT4G05590 AT4G14695 AT4G22310 AT4G26190 AT5G03030 AT5G20090 AT5G27280 AT5G41685 AT5G61880 BOU MBAC1 MGE1 SD3 TIM17-1 TIM17-2 TIM17-3 TIM23-1
TIM23-2 TIM23-3 TIM44-1 TIM44-2 TIM50 TOC64-V TOM40 TOM7-2 TXR1 ZR3

GO term: mitochondrial transmembrane transport
The process in which a solute is transported from one side of a membrane to the other into, out of or within a mitochondrion.
Identifier: GO:1990542
Parent terms: is a mitochondrial transport; is a transmembrane transport
Child terms with annotated genes: import into the mitochondrion (33); mitochondrial L-ornithine transmembrane transport (2)
